intracellular zinc ion homeostasis
Candida tropicalis MYA-3404, Gene Ontology annotations

A homeostatic process involved in the maintenance of a steady state level of zinc ions within a cell.

Identifier: GO:0006882
Synonyms: cellular zinc ion homeostasis
Parent terms: is a intracellular monoatomic cation homeostasis; is a inorganic ion homeostasis
Aspect: biological process
Evidence codes: IEA electronic annotation

Genes annotated directly (1):
- CSR1 (Csr1p): acts upstream of or within, IEA
